Organism: Mus musculus
Source: Rat Genome Database disease ontology annotations
Evidence codes: IAGP association of genotype and phenotype; ISO sequence orthology

Genes annotated directly (1):
- Rab28 (RAB28, member RAS oncogene family): IAGP from MouseDO; ISO from OMIM; ISO from ClinVar PMID:23746546

Disease: cone-rod dystrophy 18
A cone-rod dystrophy that has material basis in homozygous mutation in the RAB28 gene on chromosome 4p15.
Identifier: DOID:0111024
Synonyms: CORD18; RAB28-RELATED DISORDERS
Parent terms: is a cone-rod dystrophy
